cellular response to endothelin
Rattus norvegicus, Gene Ontology annotations

Any process that results in a change in state or activity of a cell (in terms of movement, secretion, enzyme production, gene expression, etc.) as a result of an endothelin stimulus. Endothelin is any of three secretory vasoconstrictive peptides (endothelin-1, -2, -3).

Identifier: GO:1990859
Parent terms: is a cellular response to peptide hormone stimulus; is a response to endothelin
Aspect: biological process
Evidence codes: IDA direct assay; IEA electronic annotation; IEP expression pattern; IPI physical interaction

Genes annotated directly (19):
- Irs2 (insulin receptor substrate 2): involved in, IEP PMID:18406357
- Bcar1 (BCAR1 scaffold protein, Cas family member): involved in, IPI with Crk PMID:12719447
- Klf15 (KLF transcription factor 15): involved in, IEP PMID:18406357; IEA
- Klf1 (KLF transcription factor 1): involved in, IEP PMID:18406357; IEA
- Klf9 (KLF transcription factor 9): involved in, IEP PMID:18406357; IEA
- Myc (MYC proto-oncogene, bHLH transcription factor): involved in, IEP PMID:16365184
- Crk (CRK proto-oncogene, adaptor protein): involved in, IPI with Bcar1 PMID:12719447
- Kdm6a (lysine demethylase 6A): involved in, IEP PMID:27722168
- Klf2 (KLF transcription factor 2): involved in, IEP PMID:18406357; IEA
- Sirt6 (sirtuin 6): involved in, IEP PMID:30894089
- Klf6 (KLF transcription factor 6): involved in, IEP PMID:18406357; IEA
- Il1rl1 (interleukin 1 receptor-like 1): involved in, IEP PMID:18406357
- Klf4 (KLF transcription factor 4): involved in, IEP PMID:18406357; IEA
- Klf10 (KLF transcription factor 10): involved in, IEP PMID:18406357; IEA
- Rbfox2 (RNA binding fox-1 homolog 2): involved in, IEP PMID:28993448
- Klf11 (KLF transcription factor 11): involved in, IEP PMID:18406357; IEA
- Prkd1 (protein kinase D1): involved in, IDA PMID:15652511; IDA PMID:16648482
- Klf5 (KLF transcription factor 5): involved in, IEP PMID:18406357; IEA
- Klf3 (KLF transcription factor 3): involved in, IEP PMID:18406357; IEA

Genes annotated directly: involved in, IEA (6):
Klf8 Klf16 Klf14 Klf12 Zfp352 Klf13
